Organism: Homo sapiens
Source: ChEA3 tissue library, ovary
Content: genes co-expressed with the factor in samples of this tissue

Co-expressed genes (300):
SIX1, TBX2, DLX2, RP11-666A1.4, PAX9, BAGE5, TWIST1, RP11-206L10.17, RP11-578F21.10, TBX1, MSX2P1, SHC1, ARMC9, SYPL2, TEX15, HGF, STARD4, RBM17P4, CALML6, RP11-746M1.2, SOCS2, AC055876.1, DPPA3P3, NAP1L3, RP11-1252D15.1,
CTC-338M12.13, PWWP2AP1, FERMT2, ID3, ARF4P4, SGCZ, MRPS36P2, CH17-248H7.2, RNASEH1P1, AC136616.1, RIPPLY2, UBE2Q2P11, AC018696.1, EPOP, AC104451.2, SOX8, RP11-12A20.12, SATB1, RP11-589M4.4, LHX8, RP11-746P2.5, TRBV26OR9-2, LTK, TBX10, MAB21L2,
SEPTIN14P8, NR2F1, CDC50B, RP13-766D20.1, RP11-326C3.16, MREGP1, PGPEP1L, ITPKA, CTA-714B7.4, RP11-776K3.1, DUX4L37, CH17-232I21.1, RP11-485O14.1, NCAM2, METAP1D, RP11-340E6.1, RP11-348H3.4, HES6, RDH10, CALHM4, EVA1B, SPRY2, CRACR2B, PBX3, EMP1,
BRD2, MEIOB, PLPP7, NF1P8, MED15P4, RPS26P34, FBP2, RP11-756P10.1, ISL2, TIMP1, MAP3K14, RSAD1, CIMAP1D, CTD-2160D9.1, RP11-323I15.3, AC009477.7, CBARP, RP11-17M15.2, BANF1P2, ANO3, LONRF2P2, RP11-368M16.9, RP11-404K5.1, LA16C-2F2.5, PFN4,
CXADRP3, RP11-1134I14.4, SLC6A10P, GNPNAT1, RBPMS2, ZNRF2P1, FAM156A, AC016629.7, ZDHHC20P1, KCNQ2, CTC-260E6.2, RP11-671M22.4, RP11-763B22.11, HTR1F, STK40, PRSS51, GJA1, RTN4, ZBTB5, RP11-927P21.4, ROCK1, FAM27B, SCML2, IGF2BP1, RP11-405L18.4,
RPL12P42, HNRNPA1P31, RP11-846F4.11, AC006026.9, LBX1, RP11-669B18.1, CTD-2126E3.5, RP11-263C16.2, RP11-494O16.3, MAT2A, SRSF2, PGBDF, RNASEH1P2, RP11-1042B17.2, EFR3B, DUX4L50, RP11-746P2.3, NES, DDX43P3, CCDC8, CPT1C, CDC42EP5, PFN1P4, ATP8B2, CTD-2021A8.3,
EME2, POGLUT3, PLPPR3, GATA2, LL0XNC01-240C2.1, KAZALD1, SAPCD2, RPL23AP84, JAM3, CHD1L, RP11-632K20.8, IGLV5-52, RP11-22B23.2, COX7BP1, WDR55, TYRP1, TMEM89, DIRAS1, LINC01556, GNG8, RP11-110I1.5, DPYSL4, RP11-274E7.2, PDIA3P2, CBX6,
PWP2, LUC7L3, RPS26P4, AL355480.4, MMRN1, PNKP, ELOVL4, CTD-2021A8.2, RP11-777B9.4, HOXB9, RP11-1112G13.3, DDX42, RP11-91K8.2, RP11-490D19.8, LINC00265-2P, CCNL2, MAFA, RP11-452J6.2, HOXB2, SRRT, HMG20B, DELE1, FOXL2, RPS21P1, ARMCX2,
HOXC10, RP11-390G14.1, AC008759.1, FZD8, AP000648.6, TRIM9, PFN1P6, TTLL3, AC092013.1, RP11-536C10.9, RP11-348H3.5, COLGALT2, DDX39B, CYP3A52P, RP11-649E7.8, LENG8, RP11-29H23.7, ARPC4-TTLL3, PRSS3P4, PCOLCE, NRGN, ELOCP19, Z69890.1, AC243734.1, ROBO1,
RP11-12A20.13, RAB34, RPL23AP64, CXXC4, CDRT15, RP11-815J4.7, RP11-80H5.5, C17orf100, RP3-468K18.6, CTA-246H3.11, RP11-49K24.5, DKKL1, HMGB1P29, LUC7L, HOXC6, HBQ1, ADPGK, RCOR1, NUTF2P2, MSRB3, MAGOH2P, TUBB4B, RP11-454L9.2, TDRD3, AC034198.7,
CDK2AP2P3, UQCRFS1P3, SSBP4, GSTM3P1, VMO1, APLP1, TMEM41B, DUS1L, RRM2, CEMIP2, SRSF5, CTAGE7P, VCL, UCK2, ANKRD34A, AC004383.3, RP5-1142J19.2, HOXB5, MSTO2P, HNRNPABP1, CNNM1, ZNF263, RSL24D1P3, STYX, RP11-374M1.11,
RP11-752G15.4, HMGB3P18, FGD1, AC005786.3, AF131216.1, PHB1P9, PREB, AHCTF1, SNRPGP4, AC107081.1, FHL3, HNRNPA0, PABPC1L, VN1R51P, AC010525.5, HCG9P5, RBFOX2, SLC39A3, LTBP4, RP11-452G18.2, GLI1, RP11-613F22.7, KB-1125A3.10, RP11-734E19.1, RP11-34P13.15

Transcription factor: DLX1 (distal-less homeobox 1)
